Relations of Homo sapiens PRM3 in curated interaction databases, through Pathway Commons

PRM3 interacts with ARRB2 (BioGRID) [PMID 33961781]; SSU72 (BioGRID) [PMID 33961781].